# oxidoreductase activity, acting on the CH-NH2 group of donors, NAD or NADP as acceptor

Organism: Pseudomonas aeruginosa PAO1
Source: Gene Ontology annotations
Aspect: molecular function
Evidence codes: IDA direct assay; IEA electronic annotation

Catalysis of an oxidation-reduction (redox) reaction in which a CH-NH2 group acts as a hydrogen or electron donor and reduces NAD+ or NADP.

Genes annotated directly (4):
- dauB (NAD(P)H-dependent anabolic L-arginine dehydrogenase DauB): enables, IDA PMID:19139398; IDA PMID:19850617
- gdhA (glutamate dehydrogenase): enables, IEA
- ldh (leucine dehydrogenase): enables, IEA
- PA3505 (L-aspartate dehydrogenase): enables, IEA

Further genes annotated to more specific terms (1):
gdhB

Identifier: GO:0016639
Parent terms: is a oxidoreductase activity, acting on the CH-NH2 group of donors
Child terms with annotated genes: amino-acid dehydrogenase [NAD(P)+] activity (5)
